familial restrictive cardiomyopathy 6
Mus musculus, Alliance of Genome Resources disease annotations

A restrictive cardiomyopathy characterized by prenatal onset of severe restrictive cardiomyopathy predominantly involving the right ventricle, resulting in irreversible heart failure and early death that has material basis in compound heterozygous mutation in the KIF20A gene on chromosome 5q31.

Identifier: DOID:0061025
Synonyms: KIF20A-RELATED CONDITION; RCM6; restrictive cardiomyopathy 6
Parent terms: is a autosomal recessive disease; is a restrictive cardiomyopathy
Evidence codes: IEA electronic annotation

Associated genes (1):
- Kif20a (kinesin family member 20A): implicated via orthology, IEA based on KIF20A (Hsa)
